Organism: Homo sapiens
Source: miEAA, GO Annotations indirect mature

microRNAs (14):
- hsa-miR-143-5p
- hsa-miR-5698
- hsa-miR-4430
- hsa-miR-3135b
- hsa-miR-504-3p
- hsa-miR-4466
- hsa-miR-2681-3p
- hsa-miR-500b-3p
- hsa-miR-1256
- hsa-miR-6499-3p
- hsa-miR-675-5p
- hsa-miR-335-5p
- hsa-miR-122-5p
- hsa-miR-3652

microRNA set: bioactive lipid receptor activity (GO:0045125)
